# Elk1 (ETS transcription factor ELK1)

Organism: Mus musculus
Source: TFLink, small-scale evidence

Targets (8):
- Egr1 (early growth response 1): chromatin immunoprecipitation assay, inferred by curator [GTRD, TRRUST]; PMID 12496415, 29087512, 27924024, 18814180
- Fos (Fos proto-oncogene, AP-1 transcription factor subunit): chromatin immunoprecipitation assay, inferred by curator [GTRD, TRRUST]; PMID 8007980, 9813041, 18557893, 27924024, 16537394, 29087512
- Hmox1 (heme oxygenase 1): inferred by curator [TRRUST]; PMID 29087512, 20348279
- Il6 (interleukin 6): inferred by curator [TRRUST]; PMID 29087512, 15649404
- Mylk (myosin, light polypeptide kinase): inferred by curator [TRRUST]; PMID 16260603, 29087512
- Mylk3 (myosin light chain kinase 3): inferred by curator [TRRUST]; PMID 29087512, 24121020
- Sin3a (SIN3 transcription regulator family member A): inferred by curator [TRED]; PMID 17202159
- Tbp (TATA box binding protein): inferred by curator [TRRUST]; PMID 17074809, 29087512
